# PC(18:3(6Z,9Z,12Z)/22:0)

Organism: Homo sapiens
Source: Harmonizome dataset HMDB Metabolites of Enzymes
Set type: metabolite
Association: protein-metabolite associations by manual literature curation
Measurement: association by literature curation

Genes (77):
- ABCB4 (ATP binding cassette subfamily B member 4)
- APOA5 (apolipoprotein A5)
- ARFGAP1 (ARF GTPase activating protein 1)
- ATP10A (ATPase phospholipid transporting 10A (putative))
- ATP10B (ATPase phospholipid transporting 10B (putative))
- ATP10D (ATPase phospholipid transporting 10D (putative))
- ATP11A (ATPase phospholipid transporting 11A)
- ATP11B (ATPase phospholipid transporting 11B (putative))
- ATP11C (ATPase phospholipid transporting 11C (ATP11C blood group))
- ATP8A1 (ATPase phospholipid transporting 8A1)
- ATP8A2 (ATPase phospholipid transporting 8A2)
- ATP8B1 (ATPase phospholipid transporting 8B1)
- ATP8B2 (ATPase phospholipid transporting 8B2)
- ATP8B3 (ATPase phospholipid transporting 8B3)
- ATP8B4 (ATPase phospholipid transporting 8B4 (putative))
- ATP9A (ATPase phospholipid transporting 9A)
- BDH1 (3-hydroxybutyrate dehydrogenase 1)
- CEPT1 (choline/ethanolamine phosphotransferase 1)
- CHKA (choline kinase alpha)
- CHPT1 (choline phosphotransferase 1)
- CLC (Charcot-Leyden crystal galectin)
- LCAT (lecithin-cholesterol acyltransferase)
- LPCAT1 (lysophosphatidylcholine acyltransferase 1)
- LPCAT2 (lysophosphatidylcholine acyltransferase 2)
- LPCAT3 (lysophosphatidylcholine acyltransferase 3)
- LRAT (lecithin retinol acyltransferase)
- LYPLA1 (lysophospholipase 1)
- LYPLA2 (lysophospholipase 2)
- MOGAT2 (monoacylglycerol O-acyltransferase 2)
- PCTP (phosphatidylcholine transfer protein)
- PCYT1A (phosphate cytidylyltransferase 1A, choline)
- PCYT1B (phosphate cytidylyltransferase 1B, choline)
- PEBP1 (phosphatidylethanolamine binding protein 1)
- PEBP4 (phosphatidylethanolamine binding protein 4)
- PEMT (phosphatidylethanolamine N-methyltransferase)
- PITPNA (phosphatidylinositol transfer protein alpha)
- PITPNB (phosphatidylinositol transfer protein beta)
- PITPNM1 (phosphatidylinositol transfer protein membrane associated 1)
- PITPNM2 (phosphatidylinositol transfer protein membrane associated 2)
- PITPNM3 (PITPNM family member 3)
- PLA2G10 (phospholipase A2 group X)
- PLA2G12A (phospholipase A2 group XIIA)
- PLA2G12B (phospholipase A2 group XIIB)
- PLA2G15 (phospholipase A2 group XV)
- PLA2G1B (phospholipase A2 group IB)
- PLA2G2A (phospholipase A2 group IIA)
- PLA2G2C (phospholipase A2 group IIC)
- PLA2G2D (phospholipase A2 group IID)
- PLA2G2E (phospholipase A2 group IIE)
- PLA2G2F (phospholipase A2 group IIF)
- PLA2G3 (phospholipase A2 group III)
- PLA2G4A (phospholipase A2 group IVA)
- PLA2G4B (phospholipase A2 group IVB)
- PLA2G4C (phospholipase A2 group IVC)
- PLA2G4D (phospholipase A2 group IVD)
- PLA2G4E (phospholipase A2 group IVE)
- PLA2G4F (phospholipase A2 group IVF)
- PLA2G5 (phospholipase A2 group V)
- PLA2G6 (phospholipase A2 group VI)
- PLB1 (phospholipase B1)
- PLCD3 (phospholipase C delta 3)
- PLD1 (phospholipase D1)
- PLD2 (phospholipase D2)
- PLD3 (phospholipase D family member 3)
- PLD4 (phospholipase D family member 4)
- PLD6 (phospholipase D family member 6)
- PLSCR1 (phospholipid scramblase 1)
- PLSCR2 (phospholipid scramblase 2)
- PLSCR3 (phospholipid scramblase 3)
- PLSCR4 (phospholipid scramblase 4)
- PLSCR5 (phospholipid scramblase family member 5)
- PLTP (phospholipid transfer protein)
- PNPLA6 (patatin like domain 6, lysophospholipase)
- PTDSS1 (phosphatidylserine synthase 1)
- SCGB1A1 (secretoglobin family 1A member 1)
- SGMS1 (sphingomyelin synthase 1)
- SGMS2 (sphingomyelin synthase 2)

Link: http://www.hmdb.ca/metabolites/HMDB08183
